Relations of Homo sapiens DONSON in curated interaction databases, through Pathway Commons

DONSON interacts with ANKRD44 (BioGRID) [PMID 28191891]; ANKRD50 (BioGRID) [PMID 33961781]; ARMCX3 (BioGRID) [PMID 28191891]; BST2 (BioGRID) [PMID 28191891]; CDC45 (IntAct) [PMID 32769987]; CDK1 (BioGRID) [PMID 28191891]; CEP120 (BioGRID) [PMID 33961781]; CIAO2B (BioGRID) [PMID 28191891]; FAM120B (BioGRID) [PMID 33961781]; GINS1 (IntAct) [PMID 32769987]; GINS3 (BioGRID) [PMID 28191891]; GINS4 (BioGRID) [PMID 28191891]; HSP90AA5P (BioGRID) [PMID 33961781]; MCM10 (IntAct) [PMID 32769987]; MCM2 (IntAct/BioGRID) [PMID 28191891, 32769987]; MCM4 (BioGRID) [PMID 28191891]; MCM5 (IntAct) [PMID 32769987]; MCM6 (BioGRID) [PMID 28191891]; MCM7 (BioGRID) [PMID 28191891]; MCM8 (IntAct) [PMID 32769987]; NASP (IntAct/BioGRID) [PMID 26496610]; NXF1 (BioGRID) [PMID 22658674]; PCNA (BioGRID) [PMID 28191891]; PSMA3 (BioGRID) [PMID 22079093]; PSMG1 (BioGRID) [PMID 35271311].
DONSON interacts with RAD51 (IntAct) [PMID 32769987]; TICRR (BioGRID) [PMID 28191891]; TIMELESS (BioGRID) [PMID 28191891]; TIPIN (BioGRID) [PMID 28191891]; USP11 (BioGRID) [PMID 28191891].